L-glutamine, sodium:proton antiporter activity
Mus musculus, Gene Ontology annotations

Enables the transfer of a solute or solutes from one side of a membrane to the other according to the reaction: H+(in) + L-glutamine(out) + Na+(out) = H+(out) + L-glutamine(in) + Na+(in).

Identifier: GO:0140830
Parent terms: is a L-glutamine transmembrane transporter activity; is a sodium:proton antiporter activity; is a amino acid:monoatomic cation antiporter activity
Aspect: molecular function
Evidence codes: EXP inferred from experiment; IDA direct assay; IEA electronic annotation; ISO sequence orthology

Genes annotated directly (2):
- Slc38a5 (solute carrier family 38, member 5): enables, IDA PMID:16249471; IDA PMID:18689705; ISO; IEA
- Slc38a3 (solute carrier family 38, member 3): enables, IDA PMID:16249471; IDA PMID:18689705; EXP PMID:30017230; ISO; 1 more
